Organism: Rattus norvegicus
Source: Gene Ontology annotations
Aspect: molecular function
Evidence codes: IEA electronic annotation; ISO sequence orthology

Genes annotated directly (1):
- Atp13a2 (ATPase cation transporting 13A2): enables, IEA; ISO

Further genes annotated to more specific terms (1):
Atp13a3

GO term: ABC-type polyamine transporter activity
Catalysis of the reaction: ATP + H2O + polyamine(out) = ADP + phosphate + polyamine(in).
Identifier: GO:0015417
Parent terms: is a polyamine transmembrane transporter activity; is a ABC-type transporter activity
Child terms with annotated genes: ABC-type putrescine transporter activity (1)
